Organism: Canis lupus familiaris
Source: Gene Ontology annotations
Aspect: biological process
Evidence codes: IBA biological aspect of ancestor; IEA electronic annotation

Genes annotated directly (3):
- CCR2 (C-C motif chemokine receptor 2): involved in, IEA
- JAML (junction adhesion molecule like): involved in, IBA; IEA
- PECAM1 (platelet and endothelial cell adhesion molecule 1): involved in, IEA

GO term: monocyte extravasation
The migration of a monocyte from the blood vessels into the surrounding tissue.
Identifier: GO:0035696
Parent terms: is a cellular extravasation; is a mononuclear cell migration; is a myeloid leukocyte migration
